# brill-symmers disease; lymphoma, follicular

Organism: Homo sapiens
Source: Harmonizome dataset GAD Gene-Disease Associations
Set type: disease
Association: gene-disease associations curated from genetic association studies
Measurement: genetic association by data aggregation from genome-wide association and other genetic association studies

disease cluster belonging to disease group cancer (Genetic Association Database)

Genes (8):
- FCGR2A (Fc gamma receptor IIa)
- XRCC3 (X-ray repair cross complementing 3)
- GSTM1 (glutathione S-transferase mu 1)
- GSTP1 (glutathione S-transferase pi 1)
- FCGR3A (Fc gamma receptor IIIa)
- ERCC2 (ERCC excision repair 2, TFIIH core complex helicase subunit)
- GSTT1 (glutathione S-transferase theta 1)
- XRCC1 (X-ray repair cross complementing 1)
